Disease: Congenital thrombocytopenia
Species: Homo sapiens
Database: DisGeNET, all sources
UMLS: C0272278
Class: Disease or Syndrome

Score 0.1 to 0.3 (5):
WAS, MECOM, MYH9, GATA1, HOXA11

Score below 0.1, mostly text-mined (14):
MPL, ANKRD26, CCR7, ETV6, ITGA2B, ITGB3, PTPN11, SON, TERC, THPO, GNE, NBEAL2, KIF15, MASTL
